Relations of Homo sapiens ACTR6 in MSigDB transcription factor motif sets, through Pathway Commons

ACTR6 has its expression controlled by ELK1; GABPA; GABPB2.